Organism: Homo sapiens
Source: Enrichr library Elsevier Pathway Collection
Set type: genes taking part in a curated pathway
Resource: http://www.transgene.ru/disease-pathways/

Genes (28):
- ADRA1B (adrenoceptor alpha 1B)
- CGA (glycoprotein hormones, alpha polypeptide)
- CREB1 (cAMP responsive element binding protein 1)
- GNA11 (G protein subunit alpha 11)
- GNAQ (G protein subunit alpha q)
- ITPR1 (inositol 1,4,5-trisphosphate receptor type 1)
- JAK1 (Janus kinase 1)
- JAK2 (Janus kinase 2)
- LEP (leptin)
- LEPR (leptin receptor)
- NKX2-1 (NK2 homeobox 1)
- PCSK1 (proprotein convertase subtilisin/kexin type 1)
- PCSK2 (proprotein convertase subtilisin/kexin type 2)
- PLCB1 (phospholipase C beta 1)
- POU1F1 (POU class 1 homeobox 1)
- PRKCB (protein kinase C beta)
- SLC16A2 (solute carrier family 16 member 2)
- SST (somatostatin)
- SSTR2 (somatostatin receptor 2)
- STAT3 (signal transducer and activator of transcription 3)
- TG (thyroglobulin)
- THRA (thyroid hormone receptor alpha)
- THRB (thyroid hormone receptor beta)
- TPO (thyroid peroxidase)
- TRH (thyrotropin releasing hormone)
- TRHR (thyrotropin releasing hormone receptor)
- TSHB (thyroid stimulating hormone subunit beta)
- TSHR (thyroid stimulating hormone receptor)

Gene set: Central Hypothyroidism
